GO term: positive regulation of monocyte aggregation
Species: Gallus gallus
Database: Gene Ontology annotations
Description: Any process that activates or increases the frequency, rate or extent of monocyte aggregation.
Identifier: GO:1900625
Synonyms: activation of mononuclear phagocyte aggregation; positive regulation of mononuclear phagocyte aggregation; up regulation of monocyte aggregation; up regulation of mononuclear phagocyte aggregation; up-regulation of monocyte aggregation; up-regulation of mononuclear phagocyte aggregation
Parent terms: is a regulation of monocyte aggregation; is a positive regulation of leukocyte cell-cell adhesion
Regulates: positively regulates monocyte aggregation
Aspect: biological process
Evidence codes: IEA electronic annotation

Genes annotated directly (2):
- HAS2 (hyaluronan synthase 2): involved in, IEA
- NR4A3 (nuclear receptor subfamily 4 group A member 3): involved in, IEA
